Organism: Mus musculus (genes given as human orthologs)
Source: Harmonizome dataset MPO Gene-Phenotype Associations
Set type: phenotype
Association: gene-phenotype associations from phenotyping studies of knockout mice
Measurement: association by various assays depending on phenotype

Genes (361):
HNF1A, NOS3, ADIPOR1, PITX3, DLK1, AGL, BRD2, SEC61A1, SLC2A8, RETREG3, DNAJC15, PCMT1, DGAT1, DNAJC5G, SULT2B1, ATXN2, PCTP, PABPC4, PLA2G15, DIO1, LIPA, NPC1, INPPL1, SCARB1, ABCG8,
MTA1, DBI, SIRT3, CYP27A1, FGF10, SOAT1, ADIPOR2, PRKAB1, GPIHBP1, APOC3, G6PC3, UTS2, CLPS, VLDLR, NOS2, PCSK9, KCNE3, ILKAP, RNF10, AQP12A, PPARA, CAT, TBC1D10A, SPTLC2, KL,
P2RX6, ABCG5, IRS2, MCF2L, ABCA12, DBN1, CYP24A1, STARD4, TM9SF4, GIT2, GPAM, CXCL14, AMACR, PLAGL2, FGF21, INPP5K, CDKN1A, GATM, SAA1, GPR39, TLR5, AGRP, NRCAM, GPR26, NPC2,
NR1D2, LAMB2, ABCB11, SMPD1, CLOCK, ENTPD5, OSMR, DIXDC1, FOXO1, SIK3, PRKAR2B, LMF1, CBX6, GC, ESR1, GALNT3, CES1, MPV17, SLC27A5, USP33, STARD10, BHMT, TNS2, GCGR, GPD2,
LDLRAP1, G6PC1, ADGRF5, AEBP1, MBP, APOA4, VANGL2, DHCR7, RGS4, TUB, SAR1B, SSTR1, KMT5B, PPARD, MIR122, GHR, BBS5, PPARG, KDM3A, LEPR, SERF1A, AP2A2, SLC34A1, MAP3K1, NPHP3,
TMEM68, STARD3, WRN, TBC1D2B, LRP5, MTTP, GCK, OCA2, MLXIPL, STEAP4, CDKN1B, MRAP2, WHRN, ANGPTL6, CSPG4, ELOVL6, SLC34A2, APOBEC1, SIRT2, ABCA1, FABP2, NR0B2, ACADS, FAM117B, ABCC6,
CYP19A1, PIK3CB, ANGPTL3, CPE, FOXA1, SLC37A4, ASNS, PNLIP, NR2C2, FABP3, HSD11B1, APC, MBTPS1, NCOA3, MIA2, BAG3, FABP6, PRLHR, PLA2G12B, BPNT1, OSTM1, LCH, UBE3B, RORA, SERPINE1,
ACOT11, SEC16B, CACNG3, CD44, CYP8B1, KIT, SMYD2, SERTAD2, SEC24A, SCIMP, CHD7, ACOT13, CRHR2, NPC1L1, ALOX5, PEMT, SC5D, RAPGEF3, RSBN1, LPL, ANGPTL4, SETD1A, PLP1, ABCG1, SIRT6,
NR5A2, SLC3A1, REG3G, TCF7, FA2H, PNPLA2, ABCA7, DDIT3, DUSP1, MGAT4B, KMT2B, NR1H4, SLC51A, GPBAR1, ASPM, KLB, MARK4, CRH, APOA1, MOGAT2, ADCYAP1, APOA5, NPL, ABCB4, DARS2,
MYO6, CTF1, SERPINA12, NR1H3, DHRS2, NDST3, SREBF2, JUND, RRM2B, HNF4A, ABCC2, MYSM1, TRPC2, WWOX, BSCL2, LCAT, DHCR24, BTK, PLTP, SOAT2, TLR2, TSHR, PRKCI, XPNPEP1, DLG2,
ACTB, BBS4, USH1C, PLSCR3, SLC16A2, RGN, DLL1, IL10, TCEAL9, PARVB, BCO1, PSEN1, TERF2IP, OED, UMOD, FLG, TRPC3, LAMA2, CCDC77, SLCO1B3, GUSB, ADCY10, EPM2A, SYT1, ARSK,
ALMS1, GALR3, CIB2, SNAP47, CDH23, ELMOD1, MARK2, LPIN1, UHMK1, GHRHR, KPNA1, MECP2, STK32A, HTR2C, MALRD1, LIPC, APOF, PEX2, HIF1AN, APOE, APOM, FFAR4, PHEX, HPN, PITPNM1,
NMU, SFRP5, CLDN16, IRS1, TRPV5, UACA, GNMT, TXNIP, KISS1R, SREBF1, PHYH, CEBPA, GNAS, FTO, NR1D1, MIER1, PON1, PPARGC1B, PON2, SAMD4A, NEU4, AQP8, TYK2, OSBPL8, TNFSF4,
NSUN2, PDE10A, GPR12, AKAP9, PDZK1, IL1RN, TMC6, FGF23, MYO7A, AHCYL1, LDLR, MSTN, JAK1, ADORA2B, PLA2G6, POR, PIK3C2A, P2RY13, FGL1, ARHGDIA, DDI2, COL4A5, APOB, SLC10A2, LIPE,
SCP2, NCOA6, APOA2, SLC34A3, PLVAP, SEC14L2, LIPG, APOC1, VDR, LEP, CD36

Gene set: abnormal sterol level
anomaly in the level of any of a group of predominantly unsaturated solid alcohols of the steroid group, usually with a hydroxyl group (OH) attached to the third carbon atom, and are present in the fatty tissues of plants and animals; sterols may be found either as free sterols, acylated, alkylated, sulfated, or linked to a glycoside moiety which can be itself acylated (Mammalian Phenotype Ontology, MP_0012224)
Link: http://www.informatics.jax.org/searches/Phat.cgi?id=MP:0012224
